Familial pulmonary arterial hypertension
Homo sapiens, DisGeNET, curated associations

UMLS: C1701939
Class: Disease or Syndrome

Associated genes (8):
- BMPR2 (bone morphogenetic protein receptor type 2): score 0.40; ORPHANET; 2 papers
- KCNK3 (potassium two pore domain channel subfamily K member 3): score 0.32; ORPHANET; 2 papers
- ACVRL1 (activin A receptor like type 1): score 0.30; ORPHANET; 5 papers
- CAV1 (caveolin 1): score 0.30; ORPHANET; 1 papers
- ENG (endoglin): score 0.30; ORPHANET; 4 papers
- SMAD9 (SMAD family member 9): score 0.30; ORPHANET; 1 papers
- TBX4 (T-box transcription factor 4): score 0.30; ORPHANET; 2 papers
- EIF2AK4 (eukaryotic translation initiation factor 2 alpha kinase 4): score 0.30; ORPHANET; 1 papers
